Compound: CHLORCYCLIZINE
Species: Homo sapiens
Database: Probes & Drugs

Targets (19):
- SLC6A3 (solute carrier family 6 member 3): biochemical pActivity 6.65
- CHRM2 (cholinergic receptor muscarinic 2): biochemical pActivity 6.3
- HRH3 (histamine receptor H3): biochemical pActivity 4.8
- TSHR (thyroid stimulating hormone receptor): biochemical pActivity 5.1
- DRD3 (dopamine receptor D3): biochemical pActivity 6.35
- SLC6A4 (solute carrier family 6 member 4): biochemical pActivity 4.81
- ADRA1A (adrenoceptor alpha 1A): cellular pActivity 5.31
- SLC6A2 (solute carrier family 6 member 2): biochemical pActivity 4.67
- DRD1 (dopamine receptor D1): biochemical pActivity 5.16
- LEF: biochemical pActivity 5.1
- KCNH2 (potassium voltage-gated channel subfamily H member 2): biochemical pActivity 5.33
- HRH1 (histamine receptor H1): antagonist; biochemical pActivity 8.05
- BCL2 (BCL2 apoptosis regulator): biochemical pActivity 4.22
- CYP2C19 (cytochrome P450 family 2 subfamily C member 19): biochemical pActivity 5.4
- HTR1A (5-hydroxytryptamine receptor 1A): biochemical pActivity 4.86
- CHRM1 (cholinergic receptor muscarinic 1): cellular pActivity 6.16
- CYP2D6 (cytochrome P450 family 2 subfamily D member 6 (gene/pseudogene)): biochemical pActivity 5.7
- TBXA2R (thromboxane A2 receptor): cellular pActivity 4.95
- ADRA2A (adrenoceptor alpha 2A): biochemical pActivity 5.51
